Organism: Homo sapiens
Source: Harmonizome dataset GeneSigDB Published Gene Signatures
Set type: PubMedID
Association: gene-PubMedID associations by PubMedID of publication reporting gene signature
Measurement: association by data aggregation

Genes (30):
ACTC1, ACTR3, COL3A1, COL4A1, COL4A2, COL6A1, COL6A3, COL7A1, DBN1, DBNL, DLK1, EFNB2, GJA1, GJB3, LAMA4, MMP14, MYL1, MYL11, MYL4, NRP1, PTPRF, SIGLEC1, SPARCL1, SPP1, TGFBI,
TNNC1, TNNI1, TNNT2, TNNT3, TNXB

Set: 15895078-Table1
Study: PMID:15895078
Link: http://genesigdb.org/genesigdb/signaturedetail.jsp?signatureId=15895078-Table1
